C1orf122
Homo sapiens, miEAA, NPInter mature

microRNAs (14):
hsa-miR-1228-3p, hsa-miR-1323, hsa-miR-1972, hsa-miR-203a-3p, hsa-miR-21-3p, hsa-miR-3151-5p, hsa-miR-329-3p, hsa-miR-361-3p, hsa-miR-379-3p, hsa-miR-411-3p, hsa-miR-4313, hsa-miR-4323, hsa-miR-491-3p, hsa-miR-619-3p
